Organism: Homo sapiens
Source: ChEA3 tissue library, cervix
Content: genes co-expressed with the factor in samples of this tissue

Co-expressed genes (300):
DDX42 CRYGS METAP1D DCAF8 MSANTD2 ACAD8 STK36 STRADA RBM26 BRD8 SHOX2 GOLGA6L9 RP11-228M15.1 CPSF6 SETD5 MSL1 RP11-562I5.1 LUC7L3 RSAD1 MRPS25 LUC7L2 SRSF1 MRPS18AP1 ARGLU1 SRSF11
RP11-521C10.1 GXYLT1 C5orf24 TCERG1 ERCC3 ZNF589 OTUD3 HSDL1 CDK5RAP3 IP6K2 C1QTNF3 HMGXB3 MSTO2P HP1BP3 MSTO1 PNN GLT8D1 SAGE1 TRAF5 UBE2G2 ZKSCAN8 CIAO1 ZBTB40 CH17-258A22.4 SEC61A2
HMGN1 MAT2A WDR6 CELF1 FBXO9 SNAP25 FNBP4 RBM44 ADAT2 NPRL2 GSTT2B RP11-219A15.1 NBPF8 ZNF248 PRPF38B NPIPA7 TBC1D3D FUBP1 SUGP2 NKTR CDH12P2 HNRNPU SEC31B SNX1 USP32P2
TMTC4 CCNYL2 WNT5A OGA SLC5A6 TBC1D4 WDR19 PJVK FOXD4L5 AC024937.6 MBTPS1 TRAK1 HNRNPDL ZBTB5 RCOR3 RP11-467H10.1 TIA1 ACAD11 IGIP TAS2R5 NOXRED1 ZMYM3 PCMTD2 ZRANB2 CDCA7
NFRKB LYG1 PDE8A EWSR1 KHDC4 ARPC4-TTLL3 SMG5 TTC13 RP11-686D22.3 RFXAP TLCD4-RWDD3 NR2C2 PRKAA2 NINL STK38 RP11-577H5.1 GSTT2 ZBTB34 STT3B DDX17 ZFC3H1 PLCD4 CYP3A7-CYP3A51P E2F6 PLEKHA8
NELFCD PNISR DDX46 NISCH ZDHHC23 GABRE SLC7A6 RP11-777F6.3 HNRNPH1 TATDN2 SAFB ULK3 RBM6 RP11-562I5.2 NFE2L3P1 USP32P3 NR2C1 PPIP5K1 MACIR CHD1L PON2 MATCAP1 SPIN2B GNL3 UPF3A
PLAC8L1 SOCS5 AC013268.3 UNC5CL ANAPC5 SFPQ CLSTN3 NAXD CHD3 ARHGAP21 TAS2R10 E2F3 RBAK PAXBP1 WLS BSDC1 PRKAB2 HNRNPA2B1 RP11-573M3.3 CMTM4 IGLV5-52 EZH2 IFT172 VN1R81P GTF2H4
RP11-266L9.3 FAM229A RPS27P25 MSH5-SAPCD1 RBM33 ATAT1 HOXD9 GUCY1B2 PHF7 ILF3 SH2D7 CKMT1B ASIC1 DCLK2 MTERF2 SLC30A1 RP11-304F15.5 CTIF XPC DPAGT1 PIP4K2B FHIP2A SEMA6C CLK2 RP3-468K18.6
PAN2 ACADVL ZSCAN9 PRP4K ZBTB33 EIF2B1 MSI2 DENND11 RASSF1 ACKR4 GTF2IP23 CNTROB NEK9 GTF2IP14 GBA2 LPCAT3 AC090945.1 PRPF39 DDX39B VAMP1 DCAF1 CKMT1A SLC25A27 NUFIP2 NSUN5P1
VN1R51P SRSF2 GOLGA8B TCFL5 CNTF SS18L1 ELOVL5 OR4F21 ZNF202 FIGN RP11-536L3.4 MAST2 RBFOX2 BAG2 IPO9 FAM219B CPT1B RP9P AHSA2P CORT NEPNP DELE1 PHTF1 RBL2 ADCY3
CCAR1 NONO RP11-411B6.6 SFXN4 RP4-740C4.5 ZNF692 HAUS6P3 RBP5 ASB14 TASOR2 SLC5A3 CSTF3 ADAMTS13 MAGOH2P GOLGA6L10 ZNF266 CTC-448F2.6 MADD ZBTB39 DIO2 ACAD9 AMIGO1 DYNC1LI2 PCOLCE2 GOLGA8A
TRIM66 FAM220CP WDR59 MLLT6 NOP2 PTP4A2P1 ZNF621 RHOBTB1 ANAPC4 METTL3 SLC35E2B C1orf216 FRG1FP KIAA0319L CCDC54 KAT2A PEX5 FCF1P2 RXRB THOC2 EXOSC10 PHF6 ZNF767P FKBP10 PPP2R1B

Transcription factor: UBP1 (upstream binding protein 1)
